Signature: Colon_Grade07_1102genes
Species: Homo sapiens
Database: GeneSigDB
Description: SuppTable3. Differentially expressed genes between 30 colon tumors and matched mucosa samples (P < 1e-07).  Paired tumor and normal colonic mucosa were obtained (n = 30) from patients with primary adenocarcinomas of the colon who were treated at the Department of General Surgery, University Medical Center, Gottingen, Germany.  
Tissue: Colon
Study organism: Human
Platform: Custom cDNA Array
Source paper: PMID 17210682, SuppTable31

Genes (869):
EID1, MVD, PPHLN1, U2AF1, TOM1, VPS26B, CD82, NONO, PDZRN3, ZNF18, ZYX, RPL41, RPL10A, TCF20, SRPX, DDX27, MIF, GTF2H4, RCL1, MTHFD2L, ADAR, TPT1, SMARCC1, RPL38, BGN,
RP3-395M20.8, HSD17B1, SLC27A5, ADAM15, RPL9, ATF6B, GATA2, PYCARD, UBE2S, GRN, BRAT1, SLC4A4, IKBKB, TNS1, RBM12, SF3A2, AKAP19, XRCC3, DBF4B, CARHSP1, RNH1, ARPC2, STXBP5, C4BPB, AC006978.6,
CREBBP, ATP5F1E, H1-3, SLC35F6, PGD, MGAT5, H1-2, PABPC4, EIF4A3, PDIA4, S100A10, PTMA, BORCS8-MEF2B, ARK2C, MRPL13, ITGB4, ARHGAP39, ZDHHC6, LMO2, GDNF, TARS1, RNF7, SRP54, APOL3, PRKCSH,
EMC7, CASK, PILRB, PDE6D, ZNG1B, NBEAL2, PFDN6, GNL3L, FAT1, PPP4C, RPS2, HNRNPA2B1, PRKDC, LGALS7, ARPC3, PTPN14, OLA1, TRAPPC10, AC105760.2, GPR20, CHCHD2, H4C3, SKIDA1, CDC123, ST3GAL2,
TKT, SKAP2, SCNN1D, ZNF593, TGIF1, ADAMTS1, CCNL2, NCOA6, B4GALT7, SLC12A2, RBM17, ANOS1, BRMS1, LYPLA2, NDUFB4, H2AC14, FANCA, CYBA, HMGB1, RPL13, RPL8, CTSB, REXO4, HNRNPA1, PEPD,
SET, HNRNPD, TMSB4Y, HIVEP3, C2orf68, THOP1, RPS17, CNOT11, NSFL1C, RPS8, TMBIM6, KLHL12, ADM5, PMM1, ARHGEF1, CDV3, EZH2, SMYD5, ATIC, TRIM28, VKORC1L1, FOXD3, LRATD2, DCTN1, CBX5,
RPL35, PSMD4, EXOSC6, ARHGAP4, PUS1, MYH9, DAZAP1, PPP2R1A, CRLS1, PLOD2, AL593848.4, TRMT61A, VIL1, ADI1, SCARB1, NIFK, HYAL3, SNIP1, RP11-577H5.4, NDUFS6, TUBA1B, NDUFA7, RPS18, HDAC10, PSMA7,
FGFR4, ANAPC10, IQCK, SF3A3, HDLBP, GMDS, CLIC1, SPMIP9, PDCD5, RPS25, COXFA4, ASCL2, APOC4, RPL7, S100A6, PDHB, USF2, HELZ, GRK2, MRPL4, ALYREF, AARS2, H2AC19, BTNL9, U2AF2,
POR, CAND1, WASF2, EXOSC4, ACIN1, KLHDC2, TPM3, RANBP1, ATP5PD, FOSL1, CPNE7, VILL, ALG3, NBPF4, ANAPC5, EPM2AIP1, RFWD3, SH3GL1, UBR4, KCNN4, YAP1, FKBP2, STAT6, ACTG1, RFC5,
PLK1, ZNF587, CKS2, CBX2, CTTN, ATP13A3, HSPA9, SEC61A1, RBX1, PITX1, EHMT2, PIGT, HSPA5, SND1, NACAD, TULP4, PTCD3, ZNF343, TCF3, DDOST, PAPOLA, RPS11, TMEM50B, TUFM, FZD8,
SRP9, FKBP9P1, PSMB7, PNN, HNRNPH2, RBM34, CYP1A2, INTS7, VPS35, UBE2C, ITPR3, NMI, MARS1, FBRS, CNTNAP1, RRM2, SCRIB, FBXW5, NAGK, GRK1, NOC2L, SUSD1, RANBP9, PPP4R2, MIEN1,
ANP32A, VPS28, TBCA, CSTB, BTAF1, ZNF598, RPL37A, SKA3, GFUS, CD63, SHC2, ANXA2P1, IVL, MEGF8, PITPNM1, LIAS, KATNIP, NME2, POLD1, ADM2, AC008074.1, SLC30A1, SLC12A9, RTKN, BANF1,
INTS1, RTN4IP1, GET3, RPL31, RPL22, SLC2A9, DAAM1, COX7C, BLTP2, TMEM165, EML5, PTBP1, IMPDH2, HMGA1, NDUFB11, DCAF7, PRDM1, PHF20, PRR5, NFKBIL1, NSUN5, SNRPD3, MAP1S, RPL29, RSPH9,
THEM6, ADRM1, CD276, PMF1, RPL26, CDC42EP1, CNPY2, RPS13, IL17B, NPIPA1, SLC29A2, FUBP1, SBNO1, LDHA, LMNB1, MORF4L2, UBA52, RAD23A, PPP3CA, EPRS1, OR51A1P, MXI1, VMP1, CHPF, MRPL57,
UBE2D3, AC005035.2, STX10, MAPK13, NAV1, PIAS3, H4C1, GTPBP6, CD36, MCM7, AC233992.8, COX6A1, RPL32, SLC22A2, CARD16, NELFCD, GPKOW, HOMER1, EIF4A1, CENPO, UPF2, SYNGR1, PABPC3, EIF3H, CTTNBP2,
IFITM1, SLIRP, S100A11, SRCIN1, CDC20, WRNIP1, FBXO24, SRP72, MCCC2, SLC6A6, SNRPG, POLR1C, ERH, C8orf33, NET1, IDH3G, REPIN1, ITGA6, RPL18A, SMPD4, PSAP, EML4, PKM, EIF4H, OCLN,
AMPD3, SNRPD2, EEF2, UBA1, ANKRD16, OS9, IQCB1, SLC35A4, PDZD8, RABGGTA, SERPINA5, RPS26, HMGN1, PSMA3, HMGB2, MAGOH, RALY, FSTL3, ATG4C, RCC1, SYNCRIP, IRAK1, GIGYF1, NOTCH1, SLC9A5,
ETV4, RPL14, RP11-91M9.2, SEPHS1, HOOK2, GADD45GIP1, CHRNG, PSMC4, EIF4E2, CCT5, MS4A12, HPCAL1, B3GALNT2, CLPB, TTYH3, UBE2N, AGXT, TXN, STX16, AL139099.1, KHSRP, G6PD, MLEC, SSNA1, RP11-527N22.1,
EEF1G, PYCR3, SRGAP1, PKN1, JAK1, DUSP18, DPP7, LGALS9, H2BC14, RPL24, ZBTB5, GSTCD, SUB1, ABCA2, HLTF, SEM1, SYNGR2, SEC13, POLR2F, CSNK2A1, ABHD11, TGFBI, ZNRD2, SCAMP4, HSPE1,
POFUT1, RPS14, MRPL9, TRAP1, ATP6V1G1, MFGE8, RAB22A, RPL12, MON1B, TRPC4, SSB, NDUFV3, CYP2S1, ACTR3, LAMP1, HDC, ATF4, SF3A1, TMEM123, CACNA1I, ASPRV1, RIMS4, AP1M1, GRM7, TALDO1,
SNRPE, STX6, AC233700.2, NUTF2, C19orf48P, PDIA2, LYPLAL1, PRDX5, PPIB, API5, STRA13, IER3, COX6B1, MLLT1, ATP5MF, POLR2I, DCXR, SEC61B, GPX4, SNRPB, DCLK1, TMEM230, FAM216A, EPS8L2, GFRA1,
NOMO1, GTF3A, MEG3, CCR7, PSME1, RPP21, CCT2, LOXL2, GTF2IRD1, SGTA, CPSF6, DNAJC21, MAPK8IP3, FASN, HAGHL, OAZ1, ZNF107, PLCB4, MRPL37, LRRC58, GPR107, ROBO4, ZNF419, DDX39B, DIAPH1,
TOMM40, KPNA3, GCH1, MRPL51, RPL18, SPINK13, AIMP1, MRPL45, CLK2, LSM12, ARHGDIA, COX10, ICA1, MYOD1, TNFRSF12A, AE000661.11, ZNHIT1, AGAP2, ZNF607, PLCB3, AP1G2, TNFRSF10A, FABP5, ATP6V1F, TMEM259,
SSR1, TPST2, RPLP2, MSI2, VEGFB, ELOB, LSR, PHYKPL, TPPP, SELENOP, PFDN2, S100A14, OGT, NFRKB, PARP4, PDAP1, YWHAH, SPRYD3, CNTN4, MYL6, SPOCD1, TSPAN32, PSMB3, RPL27, MLLT6,
RFLNB, SAMD1, MIB2, MRPL22, VASN, EIF5A, EEF1D, GDI2, H2AC15, PRPF6, PLOD3, EEFSEC, HGS, SNRPC, COL18A1, TAPBP, CALR, RPS5, PSMA5, RS1, TRPM2, BCL7C, TXLNA, MDM4, GLB1L2,
AMPD2, KRT18, MPZL1, ATXN2L, CD19, CYB561, RPS28, FBXL8, PXK, RBM3, SLC41A3, SURF2, SOX9, MR1, PCBP2, CRCP, PALB2, HSD17B4, IGHG1, PSMD14, FXYD5, COPS7A, A4GALT, MCF2L, FPGS,
CA5A, GAA, CAMKV, SLCO4A1, B4GALT2, PPIA, BCL2L12, ZNF207, CACNG8, EEF2KMT, PAX7, SNTB1, CDCA7, KCNH6, CEP97, CSNK1E, RPLP0P2, BPI, ADNP, NUCB1, RCN1, PSMD8, SLC2A11, TEX264, TBC1D17,
CXCL1, JTB, KLHDC7B, GPATCH2, PSMA1, PGAM5, MRPS5, SLC25A10, H2AZ1, LAPTM4B, LAD1, EIF4B, CDK14, MCM5, RP11-244H3.1, DYNLL1, BRI3, RPS3, SUPT20H, DDAH1, RPS24, DST, MDH2, TSC22D4, SBF1,
MELTF, ZDHHC12, TRPV2, GUK1, MYC, TROAP, RPN1, AGPS, AC108488.1, TOP2A, GSTP1, CTDSPL2, BMP4, CCT8, RAD17, PLXNA1, TAGLN2, GTF2I, ENO1, ELMOD3, HOXB9, EXD2, FBL, PSMB4, PTK2,
USP5, NOP53, ILF2, NECTIN4, MCM3, RPS23, USP22, AC093223.1, KDELR2, ODC1, TUT7, TPI1, NDUFV1, EIF4A2, HM13, RPS9, MPG, SSBP4, CCNO, CASTOR3P, PLPP2, MEX3B, CAPG, FERMT1, RMND5B,
GDF11, HSPA8, TMED1, BCAP31, KRT12, NSMCE1, DNAI2, CNN2, APEX1, PEX1, ZNF511, SSR2, TMEM63B, MAIP1, EIF3D, CENPBD1P, SCD, TMED7, PPIF, ESYT2, MACROH2A1, PLA2G6, ATXN7L3B, HSD17B12, PCNA,
SSBP1, LINC03040, PRDX2, AAMP, CXXC5, ZNF3, H2AC17, RMND5A, LRRN3, AXIN2, HSPBP1, GRHPR, GPRC5C, RPS19, PDIA3, STARD10, HSP90B1, ITGB5, PCBP1, TMSB10, RPL27A, DHX9, BTD, DLGAP4, POLD2,
XPO4, AXIN1, MAFK, TMEM43, GARS1, ANXA2P3, BMS1, AC008481.2, CD99, GNB2, EIF3E, FKBP8, TMEM222, BEAN1, RPL19, STIM2, PTP4A3, H3C11, CARM1, EXD3, ROR2, HNRNPM, TP53INP2, RPUSD1, RPS6,
SOX4, ELK1, ADD3, DPM1, NAPRT, PDXK, MCTS1, SPAG17, KCMF1, RPL11, UNG, LARP1, H1-4, NPM1, ICAM3, ILF3, ATP11A, NUCLEOLIN, GPAA1, SAP18, CTNNB1, PCDH1, TSC1, MFSD11, SPATA13,
YKT6, BACE1, BCL2L11, PERP, RPL36, RPS11P1, SDHC, SHISA5, PSMB5, TRIM68, SEPTIN2, ATRAID, RPS27, ZNF556, ATAD2, ZNF287, THOC5, GRIK4, SPICE1
